Organism: Caenorhabditis elegans
Source: Alliance of Genome Resources disease annotations
Evidence codes: IEA electronic annotation

Associated genes (1):
- jamp-1 (JNK1/MAPK8-associated membrane protein homolog): implicated via orthology, IEA based on JKAMP (Hsa)

Disease: neurodevelopmental disorder with seizures and impaired intellectual and language development
An autosomal recessive intellectual developmental disorder that is characterized by intellectual disability, developmental delay, seizures, hypotonia, microcephaly, and dysmorphic features and that has material basis in homozygous or compound heterozygous mutation in the JKAMP gene on chromosome 14q23.
Identifier: DOID:0051071
Parent terms: is a autosomal recessive intellectual developmental disorder
